Organism: Schizosaccharomyces pombe
Source: PomBase single-locus phenotype annotations

Genes whose perturbation gives this phenotype (2):
- lys4: lys4-S165A (amino_acid_mutation, Not assayed or wild type, Enzyme assay data) PMID:19776021; lys4-R163K (amino_acid_mutation, Not assayed or wild type, Enzyme assay data) PMID:19776021; lys4-Q47A (amino_acid_mutation, Not assayed or wild type, Enzyme assay data) PMID:19776021; 5 more
- sod1 (superoxide dismutase Sod1): sod1+ (wild_type, Knockdown, Enzyme assay data) PMID:16299000

Phenotype: decreased homocitrate synthase activity
A molecular function phenotype in which the observed rate of homocitrate synthase activity is decreased.
Identifier: FYPO:0001752
Synonyms: reduced homocitrate synthase activity
Parent terms: is a decreased catalytic activity; is a abnormal homocitrate synthase activity
